Organism: Homo sapiens
Source: miEAA, NPInter mature

microRNAs (22):
- hsa-miR-103a-2-5p
- hsa-miR-1271-3p
- hsa-miR-130a-3p
- hsa-miR-130b-3p
- hsa-miR-152-3p
- hsa-miR-15b-5p
- hsa-miR-16-1-3p
- hsa-miR-195-3p
- hsa-miR-19b-1-5p
- hsa-miR-300
- hsa-miR-301a-3p
- hsa-miR-301b-3p
- hsa-miR-338-3p
- hsa-miR-3666
- hsa-miR-381-3p
- hsa-miR-384
- hsa-miR-424-5p
- hsa-miR-4295
- hsa-miR-454-3p
- hsa-miR-497-3p
- hsa-miR-503-3p
- hsa-miR-96-5p

microRNA set: NONHSAG001038
